# PMC2063755__F1

Organism: Homo sapiens
Source: Harmonizome dataset PFOCR Pathway Figure Associations 2024
Set type: pathway
Association: protein-pathway associations extracted from figures in published literature
Measurement: association by literature curation

Signaling events during EMT (Pathway Figure Optical Character Recognition, )

Genes (11):
CRK, CTNNB1, FOXC2, GSK3B, HDAC1, HDAC2, ILK, LEF1, MTA3, SMAD2, SRC

Study: PMC2063755
Link: https://pfocr.wikipathways.org/figures/PMC2063755__F1.html
